ankylosing spondylitis
Homo sapiens, Rat Genome Database disease ontology annotations

An arthritis that results in inflammation in the joints of the spine and pelvis. The disease has symptom pain, has symptom stiffness in the spine, has symptom stiffness in the neck, has symptom stiffness in the hips, has symptom stiffness in the jaw and has symptom stiffness in the rib cage.

Identifier: DOID:7147
Synonyms: ankylosing spondylarthritides; ankylosing spondylarthritis; ankylosing spondyloarthritides; ankylosing spondyloarthritis; Bechterew's disease; Bechterew Disease
Parent terms: is a autoimmune disease of musculoskeletal system; is a ankylosis; is a primary immunodeficiency disease; is a spondylitis; is a arthritis
Child terms with annotated genes: ankylosing spondylitis 1 (1)
Evidence codes: EXP inferred from experiment; IAGP association of genotype and phenotype; IDA direct assay; IEP expression pattern; IMP mutant phenotype

Genes annotated directly (37):
- CARD9 (caspase recruitment domain family member 9): EXP from CTD PMID:21743469
- CRP (C-reactive protein): IEP PMID:6605119 | disease progression, IEP PMID:22422197
- TAP2 (transporter 2, ATP binding cassette subfamily B member): IAGP PMID:19480848
- ACE (angiotensin I converting enzyme): susceptibility, IAGP PMID:22876137
- IL17A (interleukin 17A): treatment, IMP PMID:24035250
- KDM5A (lysine demethylase 5A): susceptibility, IAGP PMID:24069348
- CYP1A1 (cytochrome P450 family 1 subfamily A member 1): IAGP PMID:12880680
- ASPN (asporin): susceptibility, IAGP PMID:20144272
- TAP1 (transporter 1, ATP binding cassette subfamily B member): IAGP PMID:19480848
- IGFBP3 (insulin like growth factor binding protein 3): IEP PMID:9851264
- PGF (placental growth factor): IEP PMID:21873332
- IL12B (interleukin 12B): EXP from CTD PMID:21743469
- ADIPOQ (adiponectin, C1Q and collagen domain containing): IEP PMID:21122270
- HLA-DQB1 (major histocompatibility complex, class II, DQ beta 1): severity, IAGP PMID:19565552
- PSMB9 (proteasome 20S subunit beta 9): IAGP PMID:22034108
- HLA-DRB1 (major histocompatibility complex, class II, DR beta 1): severity, IAGP PMID:19565552
- ERAP2 (endoplasmic reticulum aminopeptidase 2): EXP from CTD PMID:33550689
- ANTXR2 (ANTXR cell adhesion molecule 2): EXP from CTD PMID:20062062
- TLR5 (toll like receptor 5): IEP PMID:20952467
- IL1R2 (interleukin 1 receptor type 2): EXP from CTD PMID:20062062
- TBKBP1 (TBK1 binding protein 1): EXP from CTD PMID:21743469
- TNFRSF1B (TNF receptor superfamily member 1B): IDA PMID:21317434
- JAK2 (Janus kinase 2): susceptibility, IAGP PMID:20627814
- ERAP1 (endoplasmic reticulum aminopeptidase 1): EXP from CTD PMID:17952073
- MTHFR (methylenetetrahydrofolate reductase): susceptibility, IAGP PMID:25060515
- TLR4 (toll like receptor 4): IEP PMID:20952467
- VIP (vasoactive intestinal peptide): IEP PMID:20340024
- HLA-B (major histocompatibility complex, class I, B): EXP from CTD PMID:21743469 | susceptibility, IAGP PMID:8733445
- RUNX3 (RUNX family transcription factor 3): EXP from CTD PMID:21743469
- PTGER4 (prostaglandin E receptor 4): EXP from CTD PMID:21743469; IAGP PMID:21743469
- IL23R (interleukin 23 receptor): EXP from CTD PMID:17952073; IAGP PMID:19522770
- FCGR3A (Fc gamma receptor IIIa): severity, IEP PMID:8453794
- IRAK1 (interleukin 1 receptor associated kinase 1): susceptibility, IAGP PMID:20500689
- ANO6 (anoctamin 6): EXP from CTD PMID:22138694 | severity, IAGP PMID:23308121
- THBD (thrombomodulin): IEP PMID:21556780
- IL6 (interleukin 6): IEP PMID:26339141
- HLA-DQA1 (major histocompatibility complex, class II, DQ alpha 1): severity, IAGP PMID:19565552

Shown not to apply (2):
- HLA-B : no association, IAGP PMID:21927904
- IL23R : no association, IAGP PMID:19877036
